inflammatory bowel disease 28
Rattus norvegicus, Rat Genome Database disease ontology annotations

An inflammatory bowel disease characterized by autosomal recessive inheritance that has material basis in homozygous or compound heterozygous mutation in the IL10RA gene on chromosome 11q23.

Identifier: DOID:0110899
Synonyms: autosomal recessive inflammatory bowel disease 28; early onset autosomal recessive inflammatory bowel disease 28; IBD28
Parent terms: is a inflammatory bowel disease; is a autosomal recessive disease
Evidence codes: ISO sequence orthology

Genes annotated directly (1):
- Il10ra (interleukin 10 receptor subunit alpha): ISO from CTD; ISO from OMIM; ISO from ClinVar PMID:16199547
